Organism: Homo sapiens
Source: Rat Genome Database disease ontology annotations
Evidence codes: IAGP association of genotype and phenotype

Genes annotated directly (1):
- DDB1 (damage specific DNA binding protein 1): IAGP from ClinVar; IAGP from OMIM; IAGP from ClinVar PMID:25741868; 1 more

Disease: WHITE-KERNOHAN SYNDROME
This disease is a neurodevelopmental disorder characterized by global developmental delay with variably impaired intellectual development, hypotonia, and characteristic facial features.
Identifier: DOID:9004434
Synonyms: GLOBAL DEVELOPMENTAL DELAY, HYPOTONIA, AND CHARACTERISTIC FACIAL FEATURES; WHIKERS
Parent terms: is a Neurodevelopmental Disorders; is a Muscle Hypotonia
